cell-substrate adhesion
Dictyostelium discoideum, Gene Ontology annotations

The attachment of a cell to the underlying substrate via adhesion molecules.

Identifier: GO:0031589
Parent terms: is a cell adhesion
Child terms with annotated genes: cell-matrix adhesion (2); substrate adhesion-dependent cell spreading (1)
Aspect: biological process
Evidence codes: IBA biological aspect of ancestor; IDA direct assay; IEA electronic annotation; IGI genetic interaction; IMP mutant phenotype

Genes annotated directly (40):
- ampA (adhesion modulation protein A): acts upstream of or within, IMP PMID:23126556
- ate1 (hypothetical protein): acts upstream of or within, IMP PMID:30586322
- cln3 (Batten's disease protein Cln3 family protein): acts upstream of or within, IMP PMID:27669405
- corB (WD-40 repeat-containing protein): acts upstream of or within, IMP PMID:20071332
- cpnC (copine C): acts upstream of or within, IMP PMID:38378453
- cpnD (copine D): acts upstream of or within, IMP PMID:41993478
- DDB_G0284065 (RapGAP/RanGAP domain-containing protein): acts upstream of or within, IMP PMID:24513283
- DDB_G0284167 (RNA recognition motif-containing protein RRM): acts upstream of or within, IMP PMID:41332277
- DDB_G0289105 (two-pore calcium channel protein 2): involved in, IMP PMID:38537110
- dscA-1 (discoidin I, A chain): involved in, IDA PMID:6509552
- dscA-2 (discoidin I, A chain): involved in, IDA PMID:6509552
- dymB (dynamin B): acts upstream of or within, IMP PMID:21086149
- enlA (actin binding protein): acts upstream of or within, IMP PMID:17050732
- forH (actin binding protein): acts upstream of or within, IMP PMID:15908944
- gbpC (DEP domain-containing protein): acts upstream of or within, IMP PMID:15827084
- gbpD (RasGEF domain-containing protein): acts upstream of or within, IMP PMID:15827084
- gmfA (ADF/cofilin-like domain-containing protein): acts upstream of or within, IMP PMID:34855306
- ifkA (GCN2 subfamily protein kinase): acts upstream of or within, IGI with ifkB PMID:17177855 | involved in, IEA
- ifkB (GCN2 subfamily protein kinase): acts upstream of or within, IGI with ifkA PMID:17177855 | involved in, IEA
- ino1 (inositol-3-phosphate synthase): acts upstream of or within, IMP PMID:26951199
- limA (LIM-type zinc finger-containing protein): involved in, IBA
- limB (LIM-type zinc finger-containing protein): involved in, IBA
- lrrA (leucine-rich repeat-containing protein): acts upstream of or within, IMP PMID:16051212
- myoI (class VII unconventional myosin): acts upstream of or within, IMP PMID:15194808
- napA (component of SCAR regulatory complex): acts upstream of or within, IMP PMID:16581519
- nhe1 (Na-H exchanger): acts upstream of or within, IMP (part of asexual reproduction) PMID:40462516
- paxB (hypothetical protein): acts upstream of or within, IMP PMID:16155255; IMP PMID:19065153; IMP PMID:19213599 | involved in, IMP PMID:40498666; IBA
- phg1a (TM9 protein A): acts upstream of or within, IMP PMID:10944536; IGI with phg1b PMID:12857872; IMP PMID:15194808
- phg1b (TM9 protein B): acts upstream of or within, IGI with phg1a PMID:12857872
- phg2 (ARK family protein kinase): acts upstream of or within, IMP PMID:15194808; IMP PMID:17371831
- rapgap1 (RapGAP/RanGAP domain-containing protein): acts upstream of or within, IMP PMID:18039932
- rapgapB (RapGAP/RanGAP domain-containing protein): acts upstream of or within, IMP PMID:19126673
- rasG (Ras GTPase): acts upstream of or within, IMP PMID:10906762; IMP PMID:16822579
- sadA (substrate adhesion molecule): acts upstream of or within, IMP PMID:12499361; IMP PMID:21441344
- scrA (hypothetical protein): acts upstream of or within, IMP PMID:16581519
- secG (Arf guanyl-nucleotide exchange factor): acts upstream of or within, IMP PMID:20186335
- sibA (integrin beta A-like protein): acts upstream of or within, IMP PMID:16699495
- talA (hypothetical protein): acts upstream of or within, IMP PMID:15194808; IMP PMID:9230077
- talB (hypothetical protein): acts upstream of or within, IGI with talA PMID:18375618
- vasP (vasodilator-stimulated phosphoprotein): acts upstream of or within, IMP PMID:12388544

Further genes annotated to more specific terms (2):
DDB_G0286953 DDB_G0274779
